climbing fiber (GO:0044301)
Mus musculus, miEAA, GO Annotations indirect mature

microRNAs (1):
- mmu-miR-149-5p
